Organism: Homo sapiens
Source: Harmonizome dataset GeneRIF Biological Term Annotations
Set type: biological term
Association: gene-biological term associations from literature-supported statements describing functions of genes
Measurement: association by literature curation

Genes (22):
- AURKA (aurora kinase A)
- COMT (catechol-O-methyltransferase)
- CYP19A1 (cytochrome P450 family 19 subfamily A member 1)
- CYP27B1 (cytochrome P450 family 27 subfamily B member 1)
- CYP2D6 (cytochrome P450 family 2 subfamily D member 6 (gene/pseudogene))
- ERBB2 (erb-b2 receptor tyrosine kinase 2)
- ESR1 (estrogen receptor 1)
- GC (GC vitamin D binding protein)
- GSTM1 (glutathione S-transferase mu 1)
- GSTP1 (glutathione S-transferase pi 1)
- GSTT1 (glutathione S-transferase theta 1)
- HSD17B1 (hydroxysteroid 17-beta dehydrogenase 1)
- HSD3B1 (hydroxy-delta-5-steroid dehydrogenase, 3 beta- and steroid delta-isomerase 1)
- IGF1 (insulin like growth factor 1)
- IGFALS (insulin like growth factor binding protein acid labile subunit)
- IGFBP1 (insulin like growth factor binding protein 1)
- IGFBP3 (insulin like growth factor binding protein 3)
- PGR (progesterone receptor)
- TGFB1 (transforming growth factor beta 1)
- TOX3 (TOX high mobility group box family member 3)
- UGT1A1 (UDP glucuronosyltransferase family 1 member A1)
- VDR (vitamin D receptor)

Set: mammographic
